# CD4+ Memory/Effector T CL0000624

Organism: Homo sapiens
Source: Enrichr library Azimuth Cell Types 2021
Set type: marker genes of a cell type
Resource: https://azimuth.hubmapconsortium.org/

Genes (10):
- CD2 (CD2 molecule)
- CD3D (CD3 delta subunit of T-cell receptor complex)
- CD3E (CD3 epsilon subunit of T-cell receptor complex)
- CD96 (CD96 molecule)
- GPR171 (G protein-coupled receptor 171)
- IL7R (interleukin 7 receptor)
- ITK (IL2 inducible T cell kinase)
- MALAT1 (metastasis associated lung adenocarcinoma transcript 1)
- PDCD4 (programmed cell death 4)
- PTPRC (protein tyrosine phosphatase receptor type C)
